Organism: Homo sapiens
Source: Rat Genome Database disease ontology annotations
Evidence codes: IAGP association of genotype and phenotype; ISO sequence orthology

Genes annotated directly (3):
- COMT (catechol-O-methyltransferase): severity, IAGP PMID:21898113
- GRM5 (glutamate metabotropic receptor 5): ISO PMID:20925479
- SYNE1 (spectrin repeat containing nuclear envelope protein 1): IAGP from ClinVar PMID:25741868

Disease: Neck Pain
Discomfort or more intense forms of pain that are localized to the cervical region. This term generally refers to pain in the posterior or lateral regions of the neck.
Identifier: DOID:9003392
Synonyms: Anterior Cervical Pain; Anterior Cervical Pains; Anterior Neck Pain; Anterior Neck Pains; Cervicalgia; Cervicalgias
Parent terms: is a Pain
